URINARY POTASSIUM EXCRETION
Homo sapiens, Enrichr library GWAS Catalog 2025

Set type: genes mapped to variants associated with a trait
Resource: https://www.ebi.ac.uk/gwas

Genes (9):
- SACK1B (scaffolding CK1 anchoring protein B)
- TMEM107 (transmembrane protein 107)
- ADRA2C (adrenoceptor alpha 2C)
- PPP3R1 (protein phosphatase 3 regulatory subunit B, alpha)
- AHR (aryl hydrocarbon receptor)
- FKBP8 (FKBP prolyl isomerase 8)
- CYP1A1 (cytochrome P450 family 1 subfamily A member 1)
- SLC4A7 (solute carrier family 4 member 7)
- CHCHD3 (coiled-coil-helix-coiled-coil-helix domain containing 3)
